Organism: Drosophila melanogaster
Source: Alliance of Genome Resources disease annotations
Evidence codes: IEA electronic annotation

Associated genes (8):
- Debcl (Death executioner Bcl-2): implicated, CEA (Dronc<L32>|TI{TI}Debcl<27>) PMID:28945745
- Dronc (Death regulator Nedd2-like caspase): implicated, CEA (Dronc<L32>|TI{TI}Debcl<27>) PMID:28945745; CEA (Dronc<L32>|Dronc<I29>) PMID:28945745
- Oatp33Ea (Organic anion transporting polypeptide 33Ea): marker via orthology, IEA based on SLCO1B3 (Hsa)
- Oatp58Da (Organic anion transporting polypeptide 58Da): marker via orthology, IEA based on SLCO1B3 (Hsa)
- Oatp58Db (Organic anion transporting polypeptide 58Db): marker via orthology, IEA based on SLCO1B3 (Hsa)
- Oatp58Dc (Organic anion transporting polypeptide 58Dc): marker via orthology, IEA based on SLCO1B3 (Hsa)
- p53 (p53): implicated, CEA (p53<5A-1-4>) PMID:28945745; CEA (p53<E8>) PMID:28945745; CEA (P{GD11134}unspecified) PMID:28945745
- Pink1 (PTEN-induced putative kinase 1): implicated, CEA (Pink1<B9>) PMID:28945745

Further genes annotated to more specific terms (2):
- dtr (defective transmitter release)
- Myd88 (Myd88)

Disease: testicular cancer
A male reproductive system cancer that is located in the testicles.
Identifier: DOID:2998
Synonyms: cancer of testis; cancer of the testes; childhood neoplasm of the testis; malignant tumor of testis; pediatric testicular neoplasm; testicular cancers
Parent terms: is a endocrine gland cancer; is a male reproductive organ cancer; is a Testicular Neoplasms
Child terms with annotated genes: testicular lymphoma (1); testicular germ cell cancer (1)
